# cerebral cortex radially oriented cell migration

Organism: Rattus norvegicus
Source: Gene Ontology annotations
Aspect: biological process
Evidence codes: IEA electronic annotation; IMP mutant phenotype; ISO sequence orthology

The migration of cells in the developing cerebral cortex in which cells move from the ventricular and/or subventricular zone toward the surface of the brain.

Genes annotated directly (5):
- Cdk5r1 (cyclin-dependent kinase 5 regulatory subunit 1): involved in, ISO
- Dab1 (DAB adaptor protein 1): acts upstream of or within, ISO | involved in, IMP PMID:18160654; ISO
- Disc1 (DISC1 scaffold protein): involved in, IEA; ISO
- Dixdc1 (DIX domain containing 1): involved in, ISO
- Ndel1 (nudE neurodevelopment protein 1-like 1): involved in, ISO

Genes annotated directly: acts upstream of or within, ISO (11):
- Ccdc141 (coiled-coil domain containing 141)
- Cul5 (cullin 5)
- Fbxo45 (F-box protein 45)
- Lhx6 (LIM homeobox 6)
- Mdga1 (MAM domain containing glycosylphosphatidylinositol anchor 1)
- Pofut3 (protein O-fucosyltransferase 3)
- Pou3f2 (POU class 3 homeobox 2)
- Pou3f3 (POU class 3 homeobox 3)
- Rac1 (Rac family small GTPase 1)
- Rnf7 (ring finger protein 7)
- Socs7 (suppressor of cytokine signaling 7)

Further genes annotated to more specific terms (27):
Cdk5r2 Nr2e1 Foxg1 P2ry12 Lamb1 Rtn4 Cdk5 Syne2 Bmerb1 Adat3 Wdr47 Sun2 Pafah1b1 Dab2ip Lrp8 Col3a1 Dcx Sun1 Get4 Gli3 Reln Srgap2 Zmiz1 Mboat7 Ulk4
Adgrg1 Ctnnb1

Identifier: GO:0021799
Parent terms: is a cerebral cortex cell migration
Child terms with annotated genes: cerebral cortex radial glia-guided migration (31)
